# UDP-glucuronate transmembrane transporter activity

Organism: Rattus norvegicus
Source: Gene Ontology annotations
Aspect: molecular function
Evidence codes: IBA biological aspect of ancestor

Enables the transfer of a UDP-glucuronic acid from one side of a membrane to the other. UDP-glucuronic acid is a substance composed of glucuronic acid in glycosidic linkage with uridine diphosphate.

Genes annotated directly (2):
- Slc35d1 (solute carrier family 35 member D1): enables, IBA
- Slc35d2 (solute carrier family 35 member D2): enables, IBA

Identifier: GO:0005461
Synonyms: UDP-glucuronic acid transmembrane transporter activity
Parent terms: is a pyrimidine nucleotide-sugar transmembrane transporter activity; is a carboxylic acid transmembrane transporter activity
